Organism: Homo sapiens
Source: Harmonizome dataset ClinVar Gene-Phenotype Associations 2025
Set type: phenotype
Association: gene-phenotype associations by crowd-sourced curation
Measurement: genetic association by literature curation

Genes (21):
CSF1R, POLR3A, EIF2B1, EIF2AK2, DARS2, EIF2B4, KARS1, VPS11, POLR3B, CLCN2, AARS1, EIF2B2, EIF2B5, TMEM107, EIF2AK1, SLC13A3, ALDH7A1, AARS2, EIF2B3, PRORP, HMBS

Gene set: Leukoencephalopathy
This term describes abnormality of the white matter of the cerebrum resulting from damage to the myelin sheaths of nerve cells. (Human Phenotype Ontology, HP_0002352)
Link: http://www.omim.org/entry/619737
